Organism: Homo sapiens
Source: Enrichr library Jensen DISEASES
Set type: genes associated with a disease
Resource: http://diseases.jensenlab.org/

Genes (10):
- 18S
- ATAD2 (ATPase family AAA domain containing 2)
- CD79A (CD79a molecule)
- ENTPD8 (ectonucleoside triphosphate diphosphohydrolase 8)
- EXTL3 (exostosin like glycosyltransferase 3)
- LRR1 (leucine rich repeat protein 1)
- LTB4R2 (leukotriene B4 receptor 2)
- STON1 (stonin 1)
- TSPAN6 (tetraspanin 6)
- WASF3 (WASP family member 3)

Gene list: Trichomoniasis
